# larval abdominal apodeme

Organism: Drosophila melanogaster
Source: Alliance of Genome Resources curated wild-type expression

Any abdominal apodeme of the larva.

Genes expressed here (1):
- trol (terribly reduced optic lobes): (embryonic stage 16, immunohistochemistry) PMID:23028146

Further genes annotated to more specific terms (2):
- alien (alien)
- betaTub56D (beta-Tubulin at 56D)

Identifier: FBbt:00001006
Synonyms: embryonic/larval abdominal apodeme
Parent terms: is a larval apodeme; is a abdominal apodeme
Child terms with annotated genes: embryonic/larval A1-7 intrasegmental apodeme 1 (2); embryonic/larval A1-7 intrasegmental apodeme 2 (2); embryonic/larval A1-7 pleural external apodeme (1)
